GO term: 3-hydroxyisobutyryl-CoA hydrolase activity
Species: Sus scrofa
Database: Gene Ontology annotations
Description: Catalysis of the reaction: 3-hydroxy-2-methylpropanoyl-CoA + H2O = CoA + 3-hydroxy-2-methylpropanoate.
Identifier: GO:0003860
Parent terms: is a short-chain fatty acyl-CoA hydrolase activity
Aspect: molecular function
Evidence codes: IBA biological aspect of ancestor; IEA electronic annotation

Genes annotated directly (1):
- HIBCH (3-hydroxyisobutyryl-CoA hydrolase): enables, IEA; IBA
